# L428

Organism: Homo sapiens
Source: Harmonizome dataset DepMap CRISPR Gene Dependency
Set type: cell line
Association: gene-cell line associations by sensitivity of cell line to gene knockdown
Measurement: relative cell proliferation

Genes (740):
CYP7B1, MGST1, STAT6, TAT, REL, ODF2, PIP5KL1, IL13RA1, TMEM222, EBAG9, TNFAIP3, DMRT2, SERPINE1, HECA, RB1, ADCY5, TLR1, CCNDBP1, SLCO5A1, P2RY1, CHCHD6, IL4R, APOF, TNS1, NFKBIL1,
KCNS1, ZC4H2, DAG1, AICDA, STX7, FAM161B, TCTN3, CLIC6, PRKG2, FOXD4L5, PTPRB, FHOD1, RNASE8, NFKBIB, CHADL, CHRNA2, MICA, BATF3, CLDN3, SIRT6, SLC22A4, DND1, ARL15, SYNDIG1, FEM1A,
UGT1A3, ARC, VWA7, NECTIN1, PKP1, CBLN3, KCTD9, AP5S1, HAS1, RARRES2, DMBX1, ASB13, ANGPTL2, NHSL1, TSPAN15, IMPDH1, PARP10, LOXL4, ACCS, GNGT2, C9orf50, C1QTNF3, ATXN1, DAGLA, GARIN1B,
PLP1, OR10G3, CST2, SDR39U1, SNX29, PIP4P1, CYP2C8, WWC1, CTRL, ARHGAP25, RFFL, SCYL2, ANKRD18A, ZDHHC12, ATP8B3, GNG13, CTSL, OR4D10, SLC35G6, CIDEA, ATXN1L, INHA, TMEM37, CAMP, RABGAP1L,
MEIS3, TMEM59, PURB, TUBB3, SH3PXD2B, OR6C68, COLGALT2, HSDL1, NDUFS4, ABRACL, FAM163A, SH3GLB2, BBC3, RAG2, PHETA2, LCE3D, LBHD1, OR2Y1, C19orf18, FAM193B, SYBU, APBB1, SPEM1, APOLD1, CEBPA,
GPR108, SUSD6, OVOL2, HEG1, LAPTM4B, CFAP20DC, NT5C3B, LDB3, OSTM1, GRIN1, SLAMF8, EPHA10, PCDHB5, SSTR1, ARHGAP39, PRRT3, OTOS, PLEKHG1, EPHA8, OR51S1, MSR1, SLC28A1, GBP6, PLPP1, COX4I2,
SLC39A5, ALDH6A1, CLEC18A, MYO18A, INTU, THEMIS, UTRN, SNAI3, MR1, NIBAN2, SFTPD, DCST2, ADIRF, REG3G, ELAPOR1, GOPC, ITGA2B, DENND11, GCLM, ADI1, ZGPAT, QTGAL, FBXO34, DUSP23, LRRC24,
KRTAP10-2, FBH1, PCDHA1, PLEKHH3, MAP7D2, SUMO3, LRRN4CL, RAB2B, TNF, SPP1, FLYWCH2, CFAP119, MAP3K12, GDAP1L1, GNPNAT1, SECISBP2, OR6P1, TACR2, ITPKA, SMOX, ATAD3C, SLC6A8, BMP15, SYCE1, UNC119,
CATSPER2, LRCH2, ACOT2, MISP, IRF4, DNAI1, LAMA4, STAG3, RAX2, MIXL1, TCHP, FBXL7, LRAT, NCMAP, AMIGO3, GIP, PTH1R, KRTDAP, TF, NPAS3, BCAT2, CHUK, MAGEB16, ALS2CL, COL17A1,
BOLL, GSTM2, PPEF1, POTEM, SHF, TMEM278, RASAL2, TRIM33, PHLDB1, SIGLEC9, BTBD2, GAMT, LCE3C, CXCR1, C14orf180, TMEM54, TTLL11, SYTL1, SP3, OR13C4, COLEC12, STEAP1, SLC2A8, GHITM, NDRG2,
OR51A4, TGIF2, MAPK10, EPB41L2, SMR3A, ZFYVE1, PCDHB12, HPS4, PIP, MC5R, SYT8, TMEM8B, TSSK4, KLK9, IRF9, LDLRAP1, EVC2, ZNF282, IL21, ALDH1B1, LY6G5B, NDUFA7, RPS6KA4, RDH8, ARMC9,
LHB, EXOC3L1, RHOT1, DLL3, SNTB2, SHROOM2, RAB34, STAC, TRPV6, ACKR3, GADL1, CHRNB2, MPPED1, OR10G2, PRKD3, MYL11, CHD6, STOM, IKZF1, CCSAP, WDFY3, AKR1B1, CNTNAP1, MAGT1, CCND2,
MAGEA11, PPP1R18, DCLK2, C16orf86, CDV3, MYL6B, SEMA3F, DNER, YBX2, TUFT1, GPR6, GALNT6, LGALS16, TSBP1, SET, CYP1B1, CCNO, BNIP5, FAM184A, ATP5MC2, CCNB1IP1, KMT5C, RIPK3, RPGRIP1, SDR9C7,
MBD1, SLC50A1, TMEM130, ASTE1, MCRIP2, CDC42BPG, IFITM2, SPMAP1, CD160, CAPNS2, GSS, ZNF32, AOC3, NMU, AK1, PDZK1, SLC25A48, SLC68A1, ANXA5, RASSF6, JAK1, PIN4, FCN3, NME8, CYSRT1,
KLK14, PFKP, OSM, FAM194C, PRR22, MUC7, SCRT1, VSX2, ITGA10, RBP2, CAPZA1, DPRX, COMT, IFI27L2, FUCA2, TPPP2, HSD17B6, NKX2-5, GPR26, LDHAL6B, IGSF8, FAM47E, AARSD1, NOTCH4, STK31,
THAP4, GFRA3, SEC14L4, APBA3, AKR1C4, HDAC5, KCNA3, RCVRN, PGGHG, SPANXN2, FLOT2, AJUBA, CRYM, IL17C, ZIK1, MTM1, AGAP1, H2BC10, PHLPP2, PSPN, AMH, R3HDM4, AQP12B, OR52B6, TWIST2,
TXNDC2, ARMS2, SLC22A17, IGFBP6, CDC20B, H2BC1, RNASE2, KRT7, ANK3, CNOT12, METTL13, STC2, CPA5, NOS1, MARCKSL1, TTC36, LAMC3, C19orf12, BST1, ARL10, BSDC1, PTPRCAP, CCR9, IDH3G, ITGA5,
GZMH, BLOC1S5, BAG6, RASSF4, RELCH, CCDC88B, DNM1, PPP1R13L, TAPBPL, YDJC, GIPC2, TIAL1, EIF4E2, OR10A4, CORO1A, FCRL6, LCN10, PIAS3, CCKAR, CDH15, B3GNT8, VAMP1, ANG, OR52K2, AGO4,
ST6GALNAC4, CYB5D2, DYSF, TICAM2, CCL7, GRPR, APOOL, IL15, NFATC4, TOGARAM2, C1orf210, FUT2, GPAT2, ATP2A3, LILRA5, FAM91A1, LRRC3, SCRN2, CCER2, FAM9C, FREM2, SCAI, PDCD1LG2, HERC6, DBNDD2,
TBC1D9B, KRT18, ZC3H12A, SLC20A1, FANCD2OS, ZNF205, GPR21, SFR1, DES, CXCL9, TEP1, ATP2B3, FHL3, PAGE4, DDAH2, ZNF212, PDCD1, ZFP57, OXER1, SRI, FAM167A, LMAN2, OR1L3, TRPM1, EPDR1,
TMEM253, NEU4, CHIA, PSD2, NECTIN3, NAPEPLD, METTL22, DLGAP5, PREPL, ERRFI1, PATL2, MIDN, IL17D, RNF223, OLFML3, CEP89, HEXIM2, FAT2, BMP8B, KLHL29, C5orf63, ENTPD7, BAHD1, LCE4A, MXRA7,
TSSK1B, SNTG2, SLC44A4, SEL1L3, TLE2, CLNK, CBFB, MYO16, RAMP1, SMAD2, IDUA, KCND3, LYZL4, PCDHGA3, RBMXL2, VTN, ARFGAP1, PPFIBP2, GPX5, MTPN, CLUH, AMT, XPNPEP3, SHKBP1, FGF17,
WDR86, ZNF549, YIPF1, DNAJC19, TMEM176A, SLX9, EZH2, PPP1R14D, CD300E, PROP1, SLFN13, GATA3, ADGRA1, SDF2, ZC3HAV1, PLA2G2E, ADCY4, CLIP3, RIPPLY2, IFI27, FADD, PCDHB16, CNGA2, SUCLG2, ARF6,
RFNG, SFXN2, MREG, CD4, TCAP, SERPINE3, IL23R, FAM180A, ZNF286A, SMC1B, NKD2, FAIM2, CABP1, TXNL1, TP53I3, UNC5C, KRT78, SAMD5, SLC5A10, STK4, RND1, GIMAP1, ZNF503, IFITM1, NMNAT1,
ATP1B3, BRAP, FAM110A, FAM151A, LCE1B, TMEM140, CNN2, CDH12, MRGPRE, NTRK1, CNTNAP4, TRIP6, HHEX, ADAM11, POMGNT1, PTCRA, KIF1A, MAL, ZFHX2, FXYD3, GPATCH8, ZNF367, POLR3GL, APOBEC1, SLC3A1,
SUOX, TAB1, CRYGC, AMPD2, ARID4A, SUMO1, DYNLRB2, AP3S1, FRAT1, SP100, VAT1, GJA9, IVL, GPR153, GARIN1A, GJB1, FABP7, BBLN, ZBED8L, ARL5C, GALP, BAALC, ARHGAP35, DEPTOR, EMC8,
ALX3, AGAP9, PAQR7, AOX1, ARHGAP10, SEMA4F, FGD1, RPH3AL, RNF166, EFR3B, AIMP1, HIGD1A, TEX9, ZBTB5, FAM89A, PDYN, XPO4, CERCAM, ART5, PTPN20, LGALS2, UCN2, C8G, WDR93, NCALD,
TREX1, ERICH5, RNF215, COMP, MCIDAS, SDHA, ZDHHC7, LEMD1, MUL1, RFPL3, AQP7, ACOT8, SDHAF2, THUMPD3, DNAJC4, ANKRD37, RILPL1, BRINP2, GUCA2A, C20orf202, DMAC2L, CPQ, POU4F2, SIRPB1, GNAS,
PPP6C, ORAI3, RPS6KB1, CFAP45, ZNF468, AP4S1, ZNF273, CDH16, EVX2, GXYLT2, MYH1, UBE2G2, ZNF646, RUFY1, GATA5, CRELD1, FAT4, OR52K1, RALGAPA1, ACBD3, MPIG6B, MLLT3, SLC16A7, TMC4, BCAR3,
PRMT7, RNASE13, G2E3, SEC24C, LZTS2, CLTB, TMPRSS11E, OLFM4, OR6S1, LTB4R, KLHDC9, ST6GALNAC3, ADH7, USP12, WDR38

Link: https://depmap.org/portal/cell_line/ACH-000754
